Organism: Homo sapiens
Source: Enrichr library PFOCR Pathways 2023
Set type: genes read from a pathway figure of a published paper
Resource: https://pfocr.wikipathways.org/

Genes (9):
- AFP (alpha fetoprotein)
- BCL10 (BCL10 immune signaling adaptor)
- BLNK (B cell linker)
- BTK (Bruton tyrosine kinase)
- DAO (D-amino acid oxidase)
- ITGAM (integrin subunit alpha M)
- LYN (LYN proto-oncogene, Src family tyrosine kinase)
- SP100 (SP100 nuclear body protein)
- SYK (spleen associated tyrosine kinase)

Gene list: PMC5842404 F3
Study: PMC5842404
